Set: Top 500 up genes for SARS-CoV-2 infection in Rhesus macaques at Group 1 dose in PBMCs at 14 DPI from GSE156701
Species: Homo sapiens
Database: Enrichr library COVID-19 Related Gene Sets 2021
Study: GSE156701
Set type: gene sets from coronavirus studies: infection signatures, host interactors and screen hits
Resource: https://maayanlab.cloud/covid19/

Genes (460):
HERC5, BAZ1A, MYH9, TUBA4A, ZC3H13, ARHGAP26, XRN1, NPL, CBL, BRD4, NPEPPS, PRKD2, ITSN2, RGS2, NOTCH1, GBP1, DEFA3, BCL2L11, SMPDL3B, NCOA4, CPEB4, CTSB, RNF103, SLFN5, MKNK1,
TAP2, CDK17, NEXN, IFIT3, KLF1, PAN3, RAB3GAP1, UBA1, RBM38, PLCL2, UBR2, SULF2, PC, RSAD2, ARRDC3, THBD, ITSN1, CREBBP, CRISPLD2, CORO1C, MED25, BSG, TNS1, ITPR2, VAV1,
MYO1F, SAMD9, PSMD4, PHACTR4, SP1, VWF, SIRT5, MFN2, ZMAT2, DNAJC13, XAF1, TMEM131, SWT1, DDB1, TAF1, FNDC3B, TCN1, PRKCB, PRG2, TLR5, XRCC2, TECPR2, WBP2, SLC25A39, MSL1,
SRXN1, TRIM58, CHMP4B, ZNFX1, TUBA8, TKTL1, ZNF236, A4GALT, TRIP12, UBXN6, XK, DENND2C, PRDX2, RC3H2, RAB13, IFRD2, CLEC1B, FBLN2, ASB7, STRADB, SLC7A5, CFLAR, BABAM1, PRKAR2B, HELQ,
DTX3L, PINK1, EPB41, INPP5D, SPRTN, HIPK1, SEC62, USP19, RNF175, SMOX, NOSIP, DIAPH1, SLC51A, SLC41A2, DACH1, STAT3, PLAU, PPM1A, PTOV1, HSH2D, XPO1, PSME4, PXN, RWDD3, SORL1,
PRDX6, MYLK, PLD1, UBE2O, BAMBI, DCAF11, PLIN2, COG7, INTS6, TLN1, BSDC1, NCOR1, STXBP2, SOAT1, TEP1, PTK2, AFF1, SLC43A1, PLCG2, FXN, EPOR, PLXNB3, CALCOCO2, MAP2K3, ISCA1,
BAG6, SLC25A20, GLRX5, TOPORS, ROCK2, PPP1R13L, RLF, MXI1, THBS1, IFIT1, STOM, IL1RAP, PRG3, MYO9B, PDK4, TAB3, SDC2, AMBRA1, SDE2, KCTD20, TST, EVI5, GPX4, BAIAP2L2, STK40,
USP32, FBXO11, TNFSF4, GPR160, ATOSB, DEFB1, TACC1, SNX6, CRISP3, KANK2, OLFM4, ELANE, MAP1LC3B, PRTN3, SERINC3, BPI, NIPBL, TOP1, BCL2L1, PHF8, IGF2BP2, RSPH9, AKIRIN2, IFI27, VNN2,
AP2M1, HBQ1, USP24, SRRT, ARHGAP27, GZMA, NF1, ALDH1L1, RNF144A, FIS1, LNPEP, GPCPD1, WDR59, JMJD1C, VCAN, CKAP5, PSMF1, ABTB2, PARP14, GALNT7, AMFR, IFNLR1, OAS3, YOD1, NFE2,
FN3K, CEP152, CHERP, PHACTR2, SPTB, WDFY3, RAB5A, S100A16, SLC2A1, SEMA7A, NCOA2, SEC14L1, HIPK2, ITGAL, ACER2, PSMD9, BLVRB, PKM, DHX8, PTGR1, SLC29A3, CSGALNACT1, MYO1D, APOBEC3H, BRAP,
ARHGAP24, LTF, HMGB2, DMXL2, KIF5B, RNF40, RMND5A, BEND7, FOXO3, CD55, SNX9, GABARAPL1, SP100, CLK3, UBB, PTK2B, GBF1, POLR2A, WDR45, CLU, TNNT2, STK16, CXCR2, MX1, GNPTAB,
NFIX, IFIT1B, GLUL, GSK3B, BRI3, TRANK1, EIF4G3, KDM5B, SLC18A2, IGF2R, UBAC1, BCL2L13, TMF1, WDR26, SLC18B1, NADK, RERE, CPT1A, OAS2, DDX3X, GNA13, LIMK2, EPB42, NUP98, CUX1,
STAU1, UBALD1, CTSG, GMPR, MYL4, ACSL4, PPP1CB, AP2B1, GRINA, BRCC3, EEPD1, ROCK1, BCL6, JOSD2, NAIP, MPP1, CMPK2, WNK1, BACE2, ALAD, CLASP1, FECH, HP1BP3, HDAC11, PGA4,
BTBD8, ARHGEF12, SLC4A1, SLC7A11, FOXO4, PIK3AP1, ASCC2, KDM5A, GBE1, SLC16A1, RAB5B, ATRX, SSH2, CCNDBP1, GSE1, EVI2A, MIMS2, CAST, CHD1, NAP1L5, DOCK5, FRY, SCIN, GIGYF2, EPAS1,
TPM1, NBR1, ADAM19, ZER1, YPEL3, IQGAP1, SLC28A3, R3HDM4, MPST, CD93, PAPOLG, MARK3, MICU1, PIP5K1B, BLTP1, HYAL3, RNF10, SP140L, TESC, ARFGEF1, JAK2, GRAP2, CHRNA10, PKLR, RIOK3,
NIN, RALGAPB, BRWD3, CREG1, MED12L, SMAP1, CRKL, ZNF24, ITGAM, DOCK2, MX2, GYS1, ZNF217, PTGER3, APAF1, TEX2, CLPX, PAK3, TIPE1, TM7SF2, NCKAP1, ADNP, MKRN1, ITGA5, NECAP2,
SEC14L2, CSF1R, ZFAND3, GPX1, OSBPL8, SAMD9L, DEFA1, ARID5B, MPO, SLC36A1, E2F2, REPS2, PLEK, UBALD2, ABHD4, RUFY1, ACSL1, WIPI1, TRIM5, ARHGAP21, RBM6, LGALS3BP, DHRS9, TSSK3, NCOA6,
DOCK4, SPTA1, ADAR, ANKRD17, ZBTB49, SLC25A37, CCDC17, KDM6B, BAZ2B, NAV1, PHOSPHO1, TMEM255A, TET2, PPP2R5B, TLR8, NEDD4, DDX60L, FAM111A, DENND3, RILP, ST3GAL4, SMCHD1, HBM, MED12, XRCC3,
SELENBP1, PNPLA2, UBE3C, MED28, N4BP1, POLA1, TMOD1, DCAF12, SPECC1, HK1
